# Notch signaling pathway

Organism: Rattus norvegicus
Source: Gene Ontology annotations
Aspect: biological process
Evidence codes: IBA biological aspect of ancestor; IDA direct assay; IEA electronic annotation; IMP mutant phenotype; ISO sequence orthology; ISS sequence or structural similarity; NAS non-traceable author statement

The series of molecular signals initiated by an extracellular ligand binding to the receptor Notch on the surface of a target cell, and ending with the regulation of a downstream cellular process, e.g. transcription.

Genes annotated directly (27):
- Adam10 (ADAM metallopeptidase domain 10): involved in, ISS; IBA; ISO
- Adam17 (ADAM metallopeptidase domain 17): involved in, IBA
- Ascl1 (achaete-scute family bHLH transcription factor 1): acts upstream of or within, ISO | involved in, IEA; ISO
- Ca14 (carbonic anhydrase 14): involved in, IBA
- Cfd (complement factor D): involved in, IMP PMID:12949072
- Dll1 (delta like canonical Notch ligand 1): involved in, NAS PMID:9925746; IEA; ISS; IBA; 1 more
- Dll3 (delta like canonical Notch ligand 3): involved in, IEA; IBA
- Dll4 (delta like canonical Notch ligand 4): acts upstream of or within, ISO | involved in, IEA; IBA; ISO
- Dtx1 (deltex E3 ubiquitin ligase 1): acts upstream of or within, ISO | involved in, IEA
- Dtx2 (deltex E3 ubiquitin ligase 2): acts upstream of or within, ISO | involved in, IEA; IBA
- Dtx3 (deltex E3 ubiquitin ligase 3): acts upstream of or within, ISO | involved in, IEA
- Gmds (GDP-mannose 4, 6-dehydratase): involved in, ISS
- Helt (helt bHLH transcription factor): involved in, IBA
- Hes1 (hes family bHLH transcription factor 1): acts upstream of or within, ISO | involved in, IBA; IEA; ISO
- Hes5 (hes family bHLH transcription factor 5): acts upstream of or within, ISO | involved in, ISS; IBA; ISO
- Hey1 (hes-related family bHLH transcription factor with YRPW motif 1): involved in, IDA PMID:11741889; IBA; ISO
- Hey2 (hes-related family bHLH transcription factor with YRPW motif 2): involved in, IDA PMID:11741889; IBA; IEA; ISO
- Heyl (hes-related family bHLH transcription factor with YRPW motif-like): involved in, IBA; IEA; ISO
- Jag1 (jagged canonical Notch ligand 1): acts upstream of or within, ISO | involved in, IMP PMID:15057910; IDA PMID:18593716; IDA PMID:7697721; IEA; 1 more
- Jag2 (jagged canonical Notch ligand 2): involved in, NAS PMID:8948600; IEA
- Maml1 (mastermind-like transcriptional coactivator 1): acts upstream of or within, ISO | involved in, IEA; ISO
- Notch1 (notch receptor 1): acts upstream of or within, ISO | involved in, IMP PMID:15057910; IDA PMID:7697721; IEA; ISO
- Notch2 (notch receptor 2): acts upstream of or within, ISO | involved in, IEA; ISS; ISO
- Notch3 (notch receptor 3): involved in, IDA PMID:11925448; IEA; IBA; ISO
- Pofut1 (protein O-fucosyltransferase 1): acts upstream of or within, ISO | involved in, IEA; ISO
- Rbpj (recombination signal binding protein for immunoglobulin kappa J region): acts upstream of or within, ISO | involved in, ISO
- Zfp423 (zinc finger protein 423): involved in, ISS; ISO

Genes annotated directly: involved in, IEA (9):
- Aph1a (aph-1A gamma-secretase subunit)
- Aph1b (aph-1 homolog B, gamma secretase subunit)
- Aph1bl2 (aph-1 homolog B, gamma secretase subunit like 2)
- Dtx3l (deltex E3 ubiquitin ligase 3L)
- Dtx4 (deltex E3 ubiquitin ligase 4)
- Gnptab (N-acetylglucosamine-1-phosphate transferase subunits alpha and beta)
- Notch4 (notch receptor 4)
- Rita1 (RBPJ interacting and tubulin associated 1)
- Rita1l1 (RBPJ interacting and tubulin associated 1 like 1)

Genes annotated directly: acts upstream of or within, ISO (60):
- Etv2 (ETS variant transcription factor 2)
- Epn2 (epsin 2)
- Fam222a (family with sequence similarity 222, member A)
- Hp (haptoglobin)
- Rcan2 (regulator of calcineurin 2)
- Kcna5 (potassium voltage-gated channel subfamily A member 5)
- Anxa4 (annexin A4)
- Xirp1 (xin actin-binding repeat containing 1)
- Ripply2 (ripply transcriptional repressor 2)
- Ctbp1 (C-terminal binding protein 1)
- Ift172 (intraflagellar transport 172)
- Sox9 (SRY-box transcription factor 9)
- Agxt (alanine--glyoxylate aminotransferase)
- Ttyh1 (tweety family member 1)
- Ift74 (intraflagellar transport 74)
- Krt19 (keratin 19)
- Pln (phospholamban)
- Nrip2 (nuclear receptor interacting protein 2)
- Tgfbr2 (transforming growth factor, beta receptor 2)
- Hhex (hematopoietically expressed homeobox)
- Angpt4 (angiopoietin 4)
- Wdr12 (WD repeat domain 12)
- Fbxw7 (F-box and WD repeat domain containing 7)
- Bmp2 (bone morphogenetic protein 2)
- Neurod4 (neuronal differentiation 4)
- Timp4 (TIMP metallopeptidase inhibitor 4)
- Pgam2 (phosphoglycerate mutase 2)
- Ift88 (intraflagellar transport 88)
- Ripply1 (ripply transcriptional repressor 1)
- Foxa1 (forkhead box A1)
- Cdh6 (cadherin 6)
- Foxc2 (forkhead box C2)
- Foxc1 (forkhead box C1)
- Rps19 (ribosomal protein S19)
- Grip2 (glutamate receptor interacting protein 2)
- Onecut1 (one cut homeobox 1)
- Irf6 (interferon regulatory factor 6)
- S1pr3 (sphingosine-1-phosphate receptor 3)
- Foxa2 (forkhead box A2)
- Ccdc85c (coiled-coil domain containing 85C)
- Hes7 (hes family bHLH transcription factor 7)
- Tbx2 (T-box transcription factor 2)
- Nr1h4 (nuclear receptor subfamily 1, group H, member 4)
- Nle1 (notchless homolog 1)
- Cdk6 (cyclin-dependent kinase 6)
- Bcl7a (BAF chromatin remodeling complex subunit BCL7A)
- Tgfb1 (transforming growth factor, beta 1)
- Got1 (glutamic-oxaloacetic transaminase 1)
- Cdkn1b (cyclin-dependent kinase inhibitor 1B)
- Mesp2 (mesoderm posterior bHLH transcription factor 2)
- Epn1 (Epsin 1)
- Atoh1 (atonal bHLH transcription factor 1)
- Nr0b2 (nuclear receptor subfamily 0, group B, member 2)
- Tspear (thrombospondin-type laminin G domain and EAR repeats)
- Il2ra (interleukin 2 receptor subunit alpha)
- Fat4 (FAT atypical cadherin 4)
- Hnf1b (HNF1 homeobox B)
- Ptp4a3 (protein tyrosine phosphatase 4A3)
- Perp (p53 apoptosis effector related to PMP22)
- Tmem100 (transmembrane protein 100)

Genes annotated directly: involved in, ISO (5):
- Hoxd3 (homeo box D3)
- Il17a (interleukin 17A)
- Bloc1s2 (biogenesis of lysosomal organelles complex-1, subunit 2)
- Snai2 (snail family transcriptional repressor 2)
- Mecp2 (methyl CpG binding protein 2)

Genes annotated directly: acts upstream of or within, ISO | involved in, IBA (5):
Mib1 Psen1 Psen2 Sorbs2 Susd5

Genes annotated directly: involved in, IEA; ISO (6):
- Maml3 (mastermind-like transcriptional coactivator 3)
- Six1 (SIX homeobox 1)
- Nrarp (Notch-regulated ankyrin repeat protein)
- Cfap58 (cilia and flagella associated protein 58)
- Snai1 (snail family transcriptional repressor 1)
- Maml2 (mastermind-like transcriptional coactivator 2)

Further genes annotated to more specific terms (2):
Galnt11, Rbm15

Identifier: GO:0007219
Synonyms: N signaling pathway; N signalling pathway; Notch receptor signaling pathway; Notch receptor signalling pathway; Notch signalling pathway; Notch-receptor signaling pathway
Parent terms: is a cell surface receptor signaling pathway
Child terms with annotated genes: positive regulation of transcription of Notch receptor target (6); Notch receptor processing, ligand-dependent (1); Notch signaling pathway involved in arterial endothelial cell fate commitment (1); Notch signaling involved in heart development (2)
